Organism: Homo sapiens
Source: Harmonizome dataset GeneRIF Biological Term Annotations
Set type: biological term
Association: gene-biological term associations from literature-supported statements describing functions of genes
Measurement: association by literature curation

Genes (9):
- STC1 (stanniocalcin 1)
- PIK3CA (phosphatidylinositol-4,5-bisphosphate 3-kinase catalytic subunit alpha)
- THRB (thyroid hormone receptor beta)
- GTF2H1 (general transcription factor IIH subunit 1)
- THRA (thyroid hormone receptor alpha)
- TSHB (thyroid stimulating hormone subunit beta)
- DHCR24 (24-dehydrocholesterol reductase)
- NR1H3 (nuclear receptor subfamily 1 group H member 3)
- NCOR1 (nuclear receptor corepressor 1)

Gene list: trbeta
